Organism: Homo sapiens
Source: Gene Ontology annotations
Aspect: biological process
Evidence codes: IBA biological aspect of ancestor; IDA direct assay; IMP mutant phenotype

Genes annotated directly (4):
- CORO1C (coronin 1C): involved in, IDA PMID:30220460
- TMCC1 (transmembrane and coiled-coil domain family 1): involved in, IDA PMID:30220460; IBA
- WASHC5 (WASH complex subunit 5): involved in, IBA
- WIPI1 (WD repeat domain, phosphoinositide interacting 1): involved in, IMP PMID:33685363

GO term: endosome fission
The process by which early and late endosomes undergo budding and fission reactions that separate regions destined for lysosomal degradation from carriers to be recycled to the plasma membrane.
Identifier: GO:0140285
Parent terms: is a organelle fission
